Organism: Homo sapiens
Source: Harmonizome dataset HMDB Metabolites of Enzymes
Set type: metabolite
Association: protein-metabolite associations by manual literature curation
Measurement: association by literature curation

Genes (34):
APOA1 APOA4 APOA5 APOB APOC3 APOE CD36 CEL CES1 CETP CPT1A CPT1B CPT2 DGAT1 DGAT2 LIPA LIPC LIPE LIPF LIPG LPL MGLL MOGAT1 MOGAT2 MOGAT3
MTTP P4HB PLB1 PNLIP PNLIPRP1 PNLIPRP2 PNPLA3 PNPLA4 SLC27A1

Set: TG(22:4(7Z,10Z,13Z,16Z)/22:6(4Z,7Z,10Z,13Z,16Z,19Z)/20:4(8Z,11Z,14Z,17Z))
Link: http://www.hmdb.ca/metabolites/HMDB54896
